Organism: Drosophila melanogaster
Source: FlyEnrichr library Anatomy GeneRIF Predicted zscore
Set type: genes predicted for the term from their co-expression with genes already linked to it

Genes (9):
AGO1, bi, drl, ed, emc, hbs, Inx2, noc, Sema1a

Gene list: head
